# MP_ABNORMAL_MICROGLIAL_CELL_PHYSIOLOGY

Organism: Mus musculus
Source: MSigDB 2026.2.Mm, Mammalian Phenotype Ontology

any functional anomaly of the small, migratory, phagocytic, interstitial cells derived from myeloid progenitor cells and found in the parenchyma of the central nervous system; microglia are scavengers, engulfing dead cells and other debris, and in Alzheimer's disease, microglia are found associated with dying nerve cells and amyloid plaques

Members (65):
- Acsl6 (acyl-CoA synthetase long-chain family member 6)
- Adcyap1 (adenylate cyclase activating polypeptide 1)
- Aqp4 (aquaporin 4)
- Atm (ataxia telangiectasia mutated)
- Atp7b (ATPase, copper transporting, beta polypeptide)
- C9orf72 (C9orf72, member of C9orf72-SMCR8 complex)
- Ccl2 (C-C motif chemokine ligand 2)
- Ccl3 (C-C motif chemokine ligand 3)
- Ccr2 (C-C motif chemokine receptor 2)
- Ccr5 (C-C motif chemokine receptor 5)
- Cd200 (CD200 molecule)
- Cd36 (CD36 molecule)
- Clcn2 (chloride channel, voltage-sensitive 2)
- Clcn3 (chloride channel, voltage-sensitive 3)
- Cln3 (CLN3 lysosomal/endosomal transmembrane protein, battenin)
- Cx3cr1 (C-X3-C motif chemokine receptor 1)
- Cyp4v3 (cytochrome P450, family 4, subfamily v, polypeptide 3)
- Dock10 (dedicator of cytokinesis 10)
- Dock3 (dedicator of cyto-kinesis 3)
- Egr1 (early growth response 1)
- Eif2b5 (eukaryotic translation initiation factor 2B, subunit 5 epsilon)
- Fam76b (family with sequence similarity 76, member B)
- Gpr101 (G protein-coupled receptor 101)
- Grn (granulin)
- Hgsnat (heparan-alpha-glucosaminide N-acetyltransferase)
- Idua (iduronidase, alpha-L)
- Ifnb1 (interferon beta 1, fibroblast)
- Il1r1 (interleukin 1 receptor, type I)
- Il6 (interleukin 6)
- Kcnk13 (potassium channel, subfamily K, member 13)
- Lep (leptin)
- Lyn (Lyn proto-oncogene, Src family tyrosine kinase)
- Man2c1 (mannosidase, alpha, class 2C, member 1)
- Matr3 (matrin 3)
- Mfsd2a (MFSD2 lysolipid transporter A, lysophospholipid)
- Myd88 (myeloid differentiation primary response gene 88)
- Naxd (NAD(P)HX dehydratase)
- Ndrg2 (N-myc downstream regulated gene 2)
- Neil3 (nei like 3 (E. coli))
- Npc1 (NPC intracellular cholesterol transporter 1)
- Nr1h2 (nuclear receptor subfamily 1, group H, member 2)
- Parp1 (poly (ADP-ribose) polymerase family, member 1)
- Pcare (photoreceptor cilium actin regulator)
- Plat (plasminogen activator, tissue)
- Plg (plasminogen)
- Ppt1 (palmitoyl-protein thioesterase 1)
- Prcd (photoreceptor disc component)
- Prelp (proline arginine-rich end leucine-rich repeat)
- Prph2 (peripherin 2)
- Psap (prosaposin)
- Pten (phosphatase and tensin homolog)
- Ptgdr (prostaglandin D receptor)
- Ptger2 (prostaglandin E receptor 2 (subtype EP2))
- Ptpn6 (protein tyrosine phosphatase, non-receptor type 6)
- Rhbdf2 (rhomboid 5 homolog 2)
- Rsph9 (radial spoke head 9 homolog (Chlamydomonas))
- Sarm1 (sterile alpha and HEAT/Armadillo motif containing 1)
- Ss18l1 (SS18, nBAF chromatin remodeling complex subunit like 1)
- Susd4 (sushi domain containing 4)
- Ticam1 (TIR domain containing adaptor molecule 1)
- Tlr2 (toll-like receptor 2)
- Tlr4 (toll-like receptor 4)
- Tnfaip3 (tumor necrosis factor, alpha-induced protein 3)
- Trem2 (triggering receptor expressed on myeloid cells 2)
- Vps54 (VPS54 GARP complex subunit)

Exact source: MP:0003691
